Organism: Rattus norvegicus
Source: Gene Ontology annotations
Aspect: biological process
Evidence codes: IEA electronic annotation; ISO sequence orthology

Genes annotated directly (5):
- Ednrb (endothelin receptor type B): involved in, IEA; ISO
- Comt (catechol-O-methyltransferase): acts upstream of or within, ISO
- Pcsk5 (proprotein convertase subtilisin/kexin type 5): involved in, ISO
- Sucnr1 (succinate receptor 1): acts upstream of or within, ISO
- Agtr1a (angiotensin II receptor, type 1a): acts upstream of or within, ISO

GO term: renin secretion into blood stream
The regulated release of renin into the blood stream by juxtoglomerular cells.
Identifier: GO:0002001
Synonyms: renin release into blood stream
Parent terms: is a protein secretion; is a signal release; part of renal response to blood flow involved in circulatory renin-angiotensin regulation of systemic arterial blood pressure
